Corneal Vascularization (MP:0005542)
Mus musculus, Enrichr library KOMP2 Mouse Phenotypes 2022

Set type: genes associated with a phenotype
Resource: https://www.mousephenotype.org/

Genes (20):
Trpc3, Ppat, Nodal, Pus1, Diaph3, Pax6, Trim39, Fbn2, Dsc2, Kdm8, Kat14, Ucp1, Barx2, Pex3, Plekha5, Spp1, Ubac1, Spns2, Cisd2, Sfrp2
